GO term: positive regulation of epidermal growth factor receptor signaling pathway
Species: Danio rerio
Database: Gene Ontology annotations
Description: Any process that activates or increases the frequency, rate or extent of epidermal growth factor receptor signaling pathway activity.
Identifier: GO:0045742
Synonyms: positive regulation of EGF receptor signaling pathway; positive regulation of EGF receptor signalling pathway; positive regulation of EGFR signaling pathway; up regulation of epidermal growth factor receptor signaling pathway; up-regulation of epidermal growth factor receptor signaling pathway; upregulation of epidermal growth factor receptor signaling pathway
Parent terms: is a regulation of epidermal growth factor receptor signaling pathway; is a positive regulation of ERBB signaling pathway
Regulates: positively regulates epidermal growth factor receptor signaling pathway
Aspect: biological process
Evidence codes: IBA biological aspect of ancestor

Genes annotated directly (3):
- hip1 (huntingtin interacting protein 1): involved in, IBA
- hip1rb (huntingtin interacting protein 1 related b): involved in, IBA
- shkbp1 (SH3KBP1 binding protein 1): involved in, IBA
